Set: hsa-miR-208b
Species: Homo sapiens
Database: Harmonizome dataset TargetScan Predicted Nonconserved microRNA Targets
Link: http://www.targetscan.org/cgi-bin/targetscan/vert_70/targetscan.cgi?mirg=hsa-miR-208b
Set type: microRNA
Association: target gene-microRNA associations predicted using nonconserved miRNA seed sequences
Measurement: association by computational motif search

Genes (269):
ANKFY1 ARL16 LEP IQCK VSTM1 UVSSA RBM19 OGA HEMGN C19orf44 NSMCE1 RECQL MLF1 PSMA4 GOLGA6L9 CNKSR2 SCG5 HAPSTR1 KCTD3 FN3KRP ANTXR1 DSTYK DHODH COG5 H2BC4
ECHDC3 ARHGEF9 CELF5 CACFD1 RTN4IP1 ZNF215 N4BP1 NPM1 PPP6C CCSER1 TTN ACACB YTHDF1 SLC25A23 SMAD4 SLC7A5 TNRC6C SLC45A3 GPR88 E2F7 RIOK2 PHF24 SSRP1 CLDN22 MAP4K4
HS3ST5 KIR3DS1 ZNF135 PCDHB3 TCP11L1 CCN4 EREG TLCD2 CUX1 PNMA8A TOMM6 ZC3H12B MAD2L1 CCDC89 CLMN NPY1R VPS13C NFKBIA SYNJ1 VPS13D EXD2 LTF PRUNE2 YBX1 ST8SIA4
ANKRD44 RMI1 SLC7A2 SYDE2 CEP20 ZNF677 LIPA CFAP36 MAL CDK1 STIL FOXQ1 TAF8 GALNT17 C3orf70 MYO1C CADM1 ATP2B1 TASOR ARSJ UQCC6 ZW10 TXLNG MEIS3 SOWAHC
CETN2 GJA5 PAK2 SOCS5 VCF2 CHUK ING1 YTHDC1 RPL22 ABCA9 SH3BP5 PSMD12 ZNF136 IL18R1 SLC71A1 VPS13A TTC14 NELFCD SCN7A AMN1 PMP2 RYR3 ARHGAP32 RNF115 PDE1A
CDK11A DNAJC12 ARSD USP45 TRUB1 TMEM100 GCG PCDHB11 CCT6B SPRED1 LGMN NAA20 PTGR1 CRYZL1 DENND1B INPP5E MARS2 KIF1B FAM47B MYOZ2 TMED7 PNISR CEMIP TES RASEF
CPEB2 RSBN1 DISC1 IPO5 DCAF8L1 HSD17B11 LAMP3 RB1 HTR2C NARS2 SRPK2 MKI67 RGL1 HSPA8 CENPF SH3KBP1 IGSF6 DPP4 GLIPR1L1 ABRACL KIFBP BSPRY IYD MBL2 DMTF1
SNAPIN LRRC8C MID1IP1 PRKAR1A NEMP1 CCDC175 SLC9C1 RNF19A PTGDR BRD2 WBP4 STOM WDPCP ZUP1 PCDHB13 NUDT16 RAB33B TUBB GDAP2 OSBPL1A H3C2 TPBG ANXA8L1 SLC28A3 RIPOR3
MIPOL1 DTX3L BMERB1 CXCL9 ANXA8 FOXG1 UBE2V2 DNAAF2 OMG PRSS12 SLC38A9 ING3 PKIA BMI1 LAP3 ITGB8 PHF13 BMPER PFN2 HDIP1 NDUFA5 IKBIP IL2RB TWF1 SPACA1
DNAJC9 MTERF1 PRMT9 PKD2L2 CHCT1 EIF3A CCR6 CD38 ROR2 COMMD3-BMI1 RBM41 EAF2 GDF9 SHC4 TPM3 KCNMB3 CABS1 EIF4A2 CPED1 DEPDC1B ZNF800 TVP23C TVP23B ARHGEF3 IFNL2
SEC14L1 SLBP UGT3A1 ETV7 HEATR5B EPHB4 FBXO34 SKP1 LEFTY2 PEX2 PMAIP1 ANP32A PRIM1 BRWD1 ARMC2 ZNF540 HMGB2 NOD2 BPHL
